Organism: Danio rerio
Source: ZFIN single-gene phenotypes, by affected structure or process
Aspect: biological process

Genes whose perturbation gives this phenotype (1):
- crb2b (crumbs cell polarity complex component 2b): (disrupted) crb2b<zju201/zju201> (AB/TU) ZDB-PUB-210328-2

Phenotype: adult foraging behavior
Behavior by which an adult locates food.
Identifier: GO:0060757
Parent terms: is a foraging behavior
